Histoplasma capsulatum: curated Gene Ontology annotations
Source: UniProt-GOA
Evidence codes: EXP inferred from experiment; IDA direct assay; IMP mutant phenotype; IPI physical interaction; ISS sequence or structural similarity

cytoplasm (cellular component, GO:0005737)
- VEA1 (Developmental and secondary metabolism regulator VEA1): located in, ISS
- HTB1 (Histone H2B): located in, IDA PMID:21347364
- RYP3 (Velvet complex subunit RYP3): located in, ISS
- HSP70 (Heat shock 70 kDa protein): located in, IDA PMID:21347364
- HSP60 (Heat shock protein 60, mitochondrial): located in, IDA PMID:21347364

fungal-type cell wall (cellular component, GO:0009277)
- HTB1: located in, IDA (exists during response to heat) PMID:21347364
- HSP70: located in, IDA PMID:21347364
- HSP60: located in, IDA (part of cell aggregation) PMID:12496435; located in, IDA PMID:21347364

nucleus (cellular component, GO:0005634)
- VEA1: located in, ISS
- RYP3: located in, ISS
- RYP2 (Spore development regulator RYP2): located in, ISS

peroxisome (cellular component, GO:0005777)
- SID4 (Acyl-CoA ligase SID4): located in, ISS
- SID3 (Hydroxyornithine transacylase SID3): located in, ISS

GTPase activity (molecular function, GO:0003924)
- TUB1 (Tubulin alpha chain): enables, ISS

host cell surface binding (molecular function, GO:0046812)
- HSP60: enables, IDA (occurs in macrophage) PMID:12496435

integrin binding (molecular function, GO:0005178)
- HSP60: enables, IPI with UniProtKB:P05107, UniProtKB:P11215 PMID:12496435

ornithine N5-monooxygenase activity (molecular function, GO:0031172)
- SID1 (L-ornithine N(5)-monooxygenase): enables, EXP PMID:18404210

protein binding (molecular function, GO:0005515)
- RYP3: enables, IPI with UniProtKB:B2CQK0 PMID:23935449
- RYP2: enables, IPI with UniProtKB:B2CQK1 PMID:23935449

protein serine kinase activity (molecular function, GO:0106310)
- CDC2 (Cyclin-dependent kinase 1): enables, ISS

adhesion of symbiont to host cell (biological process, GO:0044650)
- HSP60: involved in, IDA (occurs in macrophage) PMID:12496435

positive regulation of cellular response to heat (biological process, GO:1900036)
- HSP60: involved in, IDA PMID:21347364

response to heat (biological process, GO:0009408)
- HSP60: involved in, IMP (occurs in cytoplasm; occurs in cell wall) PMID:21347364
